Organism: Sus scrofa
Source: TISSUES (Jensen lab), experiments channel; confidence from 1 to 5 (part 2 of 3)
Aspect: BrendaTissueOBO

Genes annotated directly: confidence 0, Array, continued:
SHE, SHISAL1, SHOX2, SHPK, SHPRH, SHROOM2, SIGLEC5, SIK1, SIM1, SIPA1L1, SIRAL2, SIRT1, SIRT7, SKA3, SKIC3, SKIL, SKOR2, SLC10A2, SLC12A7, SLC12A8, SLC12A9, SLC13A1, SLC13A4, SLC15A1, SLC16A1,
SLC16A12, SLC16A13, SLC16A5, SLC16A9, SLC18B1, SLC19A1, SLC19A2, SLC20A2, SLC22A15, SLC24A2, SLC25A20, SLC25A24, SLC25A25, SLC25A28, SLC25A33, SLC25A34, SLC25A40, SLC25A47, SLC25A53, SLC26A1, SLC26A2, SLC26A4, SLC26A5, SLC26A6, SLC26A7,
SLC27A3, SLC27A4, SLC28A1, SLC29A3, SLC2A11, SLC2A7, SLC30A4, SLC30A8, SLC32A1, SLC34A2, SLC35E2, SLC35E4, SLC35F1, SLC35F2, SLC35F3, SLC35F6, SLC35H1, SLC36A4, SLC37A1, SLC38A10, SLC39A1, SLC3A1, SLC45A1, SLC45A2, SLC45A3,
SLC45A4, SLC47A2, SLC49A3, SLC4A11, SLC4A1AP, SLC4A3, SLC52A2, SLC5A2, SLC5A6, SLC66A1, SLC68A1, SLC6A6, SLC75A1, SLC7A1, SLC7A8, SLC8A3, SLC9A2, SLC9A4, SLC9A9, SLCO1A2, SLCO2A1, SLCO2B1, SLCO5A1, SLFNL1, SLITRK5,
SLU7, SLX4, SMAD6, SMAD7, SMAD9, SMARCA1, SMARCE1, SMC1A, SMC2, SMG5, SMG6, SMIM19, SMN1, SMOX, SMPD1, SMPD2, SMS, SMUG1, SMURF1, SMYD1, SMYD5, SNAP29, SNAP91, SNAPC1, SNAPC3,
SNCA, SNPH, SNRNP48, SNRPA1, SNRPC, SNRPD2, SNRPE, SNTA1, SNUPN, SNX11, SNX16, SNX18, SNX20, SNX25, SNX31, SNX33, SOBP, SOCS4, SOCS6, SOCS7, SOD3, SOHLH1, SORCS2, SORCS3, SOST,
SOWAHB, SOX11, SOX21, SP110, SP4, SP6, SP7, SP9, SPACA4, SPAG5, SPATA13, SPATA17, SPATA18, SPATA20, SPATA2L, SPATA3, SPATA6, SPCS1, SPG21, SPICE1, SPINK4, SPMI, SPNS1, SPOCK2, SPOCK3,
SPP1, SPRTN, SPRY2, SPRY3, SPRYD3, SPRYD4, SPSB3, SPSB4, SPTB, SPTLC3, SPTY2D1, SRCIN1, SRL, SRPK2, SRPK3, SRRM4, SRSF12, SRXN1, SSBP3, ssc-miR-155-3p, ssc-miR-19b, ssc-miR-2366, ssc-miR-28-5p, ssc-miR-30c-5p, ssc-miR-365-3p,
ssc-miR-708-5p, SSRP1, SSTR1, SSX2IP, ST3GAL1, ST6GAL2, ST6GALNAC4, ST6GALNAC5, ST6GALNAC6, STAB1, STAC2, STAMBP, STARD13, STARD8, STBD1, STEAP1, STEAP3, STEAP4, STIM2, STIP1, STK10, STK16, STK25, STK26, STK32A,
STK32C, STK33, STK40, STMN2, STOML2, STON2, STRA8, STRADA, STRIP1, STRIP2, STS-2, STX12, STX1A, STX3, STX6, STXBP1, SUGCT, SUGT1, SULT4A1, SUMF1, SUMF2, SUPT6H, SUSD3, SUSD4, SUV39H1,
SV2A, SVEP1, SVOP, SYBU, SYCE3, SYDE2, SYMPK, SYNC, SYNDIG1L, SYNGR3, SYNJ1, SYNJ2, SYNM, SYNPO2L, SYNRG, SYPL2, SYT1, SYT9, SYTL1, SYTL5, TACC2, TACO1, TAF10, TAF11, TAF12,
TAF13, TAF1A, TAF1B, TAF3, TAF6L, TAF8, TAFA3, TAMALIN, TAMM41, TAPBPL, TARBP2, TARS1, TAS1R3, TAS2R9, TASOR2, TATDN3, TAX1BP3, TBC1D12, TBC1D14, TBC1D16, TBC1D17, TBC1D19, TBC1D20, TBC1D22B, TBC1D31,
TBC1D32, TBCB, TBCCD1, TBCE, TBK1, TBPL1, TBX19, TCAP, TCEAL4, TCERG1, TCF15, TCF21, TCF23, TCFL5, TCHP, TCP11L2, TCTN2, TCTN3, TDRD1, TDRKH, TEC, TEFM, TELO2, TENT5B, TEP1,
TEX14, TEX2, TEX44, TEX9, TFAP2C, TFE3, TFF2, TFIP11, TFPI, TFPT, TFR2, TGM2, TGM3, TGS1, THAP3, THAP4, THAP7, THAP9, THBD, THBS2, THEMIS2, THG1L, THNSL1, THNSL2, THOC6,
THTPA, THUMPD2, TIAM1, TIGAR, TIMM10B, TIMM22, TIMM29, TIMM8B, TIMP1, TINAGL1, TINF2, TIPE3, TIPIN, TKTL2, TLCD1, TLCD3B, TLE1, TLE2, TLE3, TLK2, TLL1, TLL2, TLNRD1, TLR8, TLR9,
TLX1, TM4SF1, TM4SF18, TMC3, TMC4, TMC5, TMCC1, TMCC2, TMEM101, TMEM102, TMEM107, TMEM109, TMEM114, TMEM126B, TMEM129, TMEM132B, TMEM139, TMEM140, TMEM145, TMEM151A, TMEM154, TMEM158, TMEM160, TMEM168, TMEM170B,
TMEM177, TMEM178A, TMEM178B, TMEM192, TMEM201, TMEM204, TMEM222, TMEM229B, TMEM230, TMEM234, TMEM237, TMEM239, TMEM242, TMEM25, TMEM255B, TMEM26, TMEM37, TMEM40, TMEM42, TMEM44, TMEM45B, TMEM52, TMEM54, TMEM63A, TMEM65,
TMEM79, TMF1, TMOD2, TMPRSS2, TMTC4, TMUB2, TNFRSF17, TNFRSF19, TNFRSF1A, TNFRSF4, TNFSF12, TNFSF15, TNIP1, TNK2, TNN, TNNI1, TNNT2, TNPO2, TNS2, TNS4, TNXB, TOMM20L, TOMM34, TOMM40, TOPORS,
TOR1AIP2, TOR2A, TOR4A, TP53, TP53BP2, TP53I13, TP63, TPBG, TPK1, TPMT, TPPP3, TPRG1L, TPX2, TRAF2, TRAF5, TRAF7, TRAFD1, TRAIP, TRAP1, TRAPPC11, TRAPPC12, TRAPPC14, TRAPPC2B, TREM1, TREX2,
TRHDE, TRIB3, TRIM14, TRIM15, TRIM21, TRIM24, TRIM25, TRIM26, TRIM3, TRIM35, TRIM4, TRIM41, TRIM62, TRIM65, TRIM66, TRIM68, TRIM7, TRIO, TRMT10B, TRMT2B, TRMT61B, TRMT9B, TRNT1, TRPC4, TRPM6,
TRPV5, TRUB2, TSC2, TSC22D2, TSFM, TSPAN11, TSPAN12, TSPAN2, TSPAN6, TSPAN9, TSPO, TSPO2, TSR2, TSR3, TSSK4, TST, TSTD1, TSTD3, TTBK2, TTC1, TTC21B, TTC23, TTC24, TTC27, TTC38,
TTC39B, TTC4, TTC5, TTC7A, TTC9, TTC9B, TTF1, TTF2, TTI1, TTL, TTLL12, TTLL7, TTPAL, TTR, TUB, TUBA8, TUBB2B, TUBE1, TUBGCP2, TUBGCP3, TUBGCP4, TUBGCP5, TUBGCP6, TUFM, TUFT1,
TULP3, TULP4, TUSC1, TXLNB, TXLNG, TXNDC17, TXNRD3, TYMS, TYRO3, UBASH3B, UBD, UBE2D4, UBE2G2, UBE2T, UBE2V1, UBE3A, UBN1, UBQLN3, UBTD2, UBTF, UBXN2A, UBXN8, UCK1, UIMC1, ULK2,
UNC119, UNC13B, UNC13D, UNC5A, UNC5D, UNC80, UNCX, UNG, UNKL, UPB1, UPF2, UPK2, UPTI, URB2, URM1, UROD, USB1, USF2, USP10, USP11, USP21, USP28, USP35, USP36, USP37,
USP43, USP47, USP5, USP54, USP6NL, UTF1, UTP11, UTP14A, UTP18, UTP20, UTP25, UTP3, UTP6, UXT, VAMP1, VANGL1, VANGL2, VAT1L, VCF1, VDAC1, VDR, VENTX, VGLL4, VIL1, VILL,
VIPAS39, VIPR2, VPS11, VPS18, VPS26C, VPS33A, VPS37D, VPS52, VRK1, VRK3, VSNL1, VSTM2A, VSTM4, VSX2, VTI1B, VWA1, VWA2, VWF, WAP, WASHC1, WBP2, WDCP, WDHD1, WDR11, WDR19,
WDR25, WDR27, WDR3, WDR33, WDR35, WDR38, WDR43, WDR45, WDR46, WDR6, WDR62, WDR77, WDR87, WDR91, WEE2, WFDC3, WFDC5, WHAMM, WHRN, WIPF3, WIPI2, WNK3, WNT1, WNT2B, WNT4,
WNT5B, WNT7A, WNT9B, WRAP53, WRAP73, WRNIP1, XIRP2, XKR4, XPO4, XPR1, XRCC1, XRCC3, XRCC5, XRCC6, XRRA1, XYLT1, YBX2, YDJC, YEATS4, YKT6, YLPM1, ZAN, ZBTB1, ZBTB18, ZBTB2,
ZBTB26, ZBTB35, ZBTB48, ZBTB7B, ZBTB8A, ZC2HC1A, ZC3H12B, ZC3H12C, ZC3H12D, ZC3H4, ZC3H6, ZC3HC1, ZCCHC4, ZCCHC8, ZDHHC14, ZDHHC15, ZDHHC23, ZDHHC7, ZER1, ZFAND2A, ZFHX4, ZFP1, ZFP30, ZFP92, ZFPM2,
ZFYVE26, ZFYVE27, ZIC1, ZKSCAN4, ZMAT3, ZMAT5, ZNF142, ZNF143, ZNF146, ZNF174, ZNF18, ZNF182, ZNF184, ZNF185, ZNF2, ZNF205, ZNF23, ZNF235, ZNF239, ZNF250, ZNF26, ZNF268, ZNF274, ZNF276, ZNF283,
ZNF287, ZNF335, ZNF34, ZNF365, ZNF385A, ZNF385B, ZNF395, ZNF423, ZNF438, ZNF449, ZNF45, ZNF451, ZNF467, ZNF48, ZNF512, ZNF514, ZNF518A, ZNF518B, ZNF521, ZNF536, ZNF541, ZNF576, ZNF582, ZNF583, ZNF613,
ZNF629, ZNF641, ZNF648, ZNF655, ZNF671, ZNF674, ZNF684, ZNF687, ZNF689, ZNF7, ZNF70, ZNF711, ZNF740, ZNF76, ZNF777, ZNF787, ZNF79, ZNF792, ZNF81, ZNF830, ZNF831, ZNF839, ZNG1, ZPR1, ZSCAN12,
ZSWIM5, ZSWIM6, ZSWIM8, ZUP1, ZW10, ZWILCH

Genes annotated directly: confidence 1, Array (4051):
PANK2, ARMC1, ERI2, A0A5G2QDW9_PIG, NHEJ1, CCDC50, FAM20A, GPD1L, PHTF2, CORO6, ssc-miR-769-3p, TTC13, BOC, GOT1, SLC25A37, UBXN7, PRKCE, CHDH, ACP5, HEMK1, MRRF, SRSF7, RALGDS, CREB3, APAF1,
ANKRD60, UNC45B, MIR574, PCBD1, LOC100524855, CSTF3, ANKS6, SORBS1, RPS19, PPIL4, PIK3R5, TMED4, CCDC127, PLXNA4, SZRD1, CPPED1, SEC61B, GLIS2, LOC100521562, SNORC, CAPN7, TRAF1, MAN1A1, TNRC6C, DICER1,
CLK1, IL13RA1, NCK1, ACTR3B, ZC3H14, SDK1, SLC8A1, F10, LOC100518170, R3HDM1, GARIN5A, GPBP1L1, TUBG2, TPR, AOPEP, PIP5K1A, NR2C2, NRM, MEIS2, CNOT11, LIMS1, SYNPR, ALAS1, ALG6, NAGK,
RBL1, TMEM70, KDM5C, DALRD3, HNRNPH3, NOC3L, MADD, OBP2B, TARDBP, PEX1, RCBTB1, TOR3A, RAPH1, HBB, GTPBP1, HCFC1R1, BRI3BP, SNRNP40, CEBPD, SPO11, EYA1, A0A5G2RNA6_PIG, SP2, RALY, RAE1,
UQCR10, METTL3, MOSPD2, PIK3C2B, HPS1, LEPROT, TSPAN7, PPM1L, FIGN, SPRED2, TSTD2, ARHGEF12, DHX15, RNF170, NUAK1, PLIN2, GOLGA7, PSMB1, MTCH1, NAA60, SRP72, UBALD1, MAT2B, METAP1, NME4,
PRPF6, GNL1, RABGAP1L, FKBP15, NIF3L1, MAP2K4, KITLG, LOC100624329, B3GALNT2, LRRC32, TSLIG3A, TADA2B, SSH1, A0A5G2QED1_PIG, PLOD3, GAL3ST1, CEP85, BROX, TBX15, GNRHR2, ATOSA, MLXIP, DESI1, RBMS2, SCARA3,
IL17D, ELOB, MAGI3, CHGA, MYO5A, USF1, SRSF9, TEAD3, UQCC2, MTARC2, ZFP14, CLPB, H2AW, SLC4A7, MTHFR, TMEM120B, U2AF1L4, HDGFL3, CTF1, SPTLC1, FAM120C, CHD4, SNTB2, ST6GALNAC2, TUSC3,
DECR1, NABP1, ATIC, SPRED3, SMYD2, SMARCC2, CLDN5, GRIFIN, BTRC, VPS13A, EMC3, RIN3, SCAPER, ATG2B, AIG1, PYGB, ZDHHC20, PRPF39, MRPL52, ZDHHC17, JCAD, KLHDC7B, SLC30A3, MIEN1, APEH,
OSBPL1A, ANKRD13A, SLC39A11, COG6, INSIG1, TBC1D8B, CDKAL1, LOC100737265, LHB-2, AGPAT4, LRRK2, NDRG2, SCAMP3, COX6B1, BRD3, REST, SPCS3, NOVA1, ACSF2, FUOM, CYBRD1, CBFA2T2, ASB6, NDUFAF1, SPPL2A,
PRKAA1, NFKBIL1, SHANK1, KMO, RAB25, ATP6V1B2, VBP1, C12orf49, RASGRP1, POMT2, NSDHL, STAU1, CCSAP, VPS35, SLC61A1, CCL5, LDLRAP1, RBM18, YBX1, ANTKMT, OGDH, ZCCHC14, GALNT12, FAR1, CADPS2,
USP45, THSD7A, PSMC1, LAMB2, PM20D2, BAZ1B, NR1D1, ADGRL1, JAG1, ZNF697, HIRA, NPEPL1, PRMT1, PPP6R3, PALMD, DSPP, LRIG2, COX4I1, ZNF318, RICTOR, PEAK1, CWF19L1, AK4, DENND11, VTA1,
KANSL1, F1RXJ3_PIG, SMARCAD1, ATP23, TBCK, KCTD5, GNG2, LOC110259162, NPPC, SLC35B2, SCARB1, ERC1, HERC1, SNX17, NR4A1, ATP1A4, PSMA3, PDE6D, TM7SF3, CROT, CAB39, SND1, C5orf24, MALT1, NOTCH4,
ANAPC1, COX10, SCO1, CYP3A22, RAD54B, EMP3, CRTC3, NT5E, LGALS9, ATP6V1E1, MXD1, ZXDC, ARHGEF16, EPC1, RANBP6, MAPK14, PHF2, PSME2, ACOT13, PXK, MRPS17, ABHD6, PDK3, SRCAP, CCDC93,
ZRANB1, HERC4, THOC7, ACSS2, RUNX3, ANXA7, H2AC12, RCN2, HP1BP3, RELCH, TSHZ1, TGFBRAP1, CCDC90B, ARHGAP32, USP2, SPRY1, SETDB2, PTRH1, TACSTD2, TMEM259, SLC41A1, GNAI2, LOC100515534, CKMT1A, CCDC28A,
F1RW79_PIG, SLC5A1, CLMN, DIP2C, ATRAID, GPAT4, TRMT112, PARN, DCHS1, SLC25A38, PDE8A, PDGFRA, USP34, ATP5MF, NRF1, SLC7A7, TYSND1, MADCAM1, MIR935, TERF2IP, CWC25, BMP7, FIS1, RCAN1, LAMTOR5,
VHL, PCCB, CDS1, MCAT, PPP1R15B, GP1BB, XPO1, KDM5A, TUT7, TATDN1, ADAM9, SAP30L, BTBD1, TDG, HIBADH, SLC25A13, RER1, LOC110258642, RETSAT, AZGP1, MRPS21, DBP, VTI1A, TTC14, ZFAND3,
LOC100525350, IFRD1, RANBP9, SPRED1, CABCOCO1, PTBP2, COPG2, EFCAB14, TMEM184B, BICC1, PDIK1L, LOC100154179, WDR31, OBSL1, KIF21B, WDR13, BPHL, PARP4, NXN, BOLA1, COL14A1, MRC1, TPP2, GUCA2B, CILK1,
SRSF10, KIDINS220, TSPAN33, SCPEP1, PLAAT3, HMG20A, TRPM7, NBN, HMGB1, NDEL1, SCLY, UBR3, CAP1, CCDC107, CORO2B, LTN1, DAB2IP, ZNF511, DGKH, ABI1, PSEN2, ECH1, IL1R1, ALDH6A1, ZNF75D,
SLA-DQB1, MANBAL, SLC9A6, CRACD, ST8SIA1, QRICH1, CC2D2A, ENSA, STX18, VPS4A, TFAM, ATP8A1, KIF1B, LOC100155572, DHFR, PARD3B, IQCE, GHSR, SLC35B4, C1QC, PGM1, ADAM10, BBC3, AGA, PALS1,
PIGB, KIAA2013, AZI2, RNF141, RAC2, ACADL, DEDD, NKRF, XKR6, SLC5A9, LOC100513346, CCDC39, TMEM41A, DKK2, EGLN1, NSL1, ATP6AP2, CEP350, ECI2, RAN, CFAP97, CATSPER2, PRRX1, DNM3, RNLS,
CDK5RAP3, SETD7, PPP1R12B, MRPL1, F1STV2_PIG, RRAGD, MRPL49, ARF3, HS1BP3, AHR, NANOS1, NAGA, PPP2R5A, MED1, BCL9L, ATG4C, LGALS7, MMP16, FEN1, DGKQ, PLIN1, INHA, WBP1, GSTCD, FAM114A1,
UBA6, PLPP2, TRMT13, BTAF1, COL18A1, A0A5G2R6Z1_PIG, PLEKHM1, SRSF11, CITED1, GK, SNW1, SHROOM3, PLPP5, GFUS, LRATD2, LRRC20, MAP3K21, CLEC3B, GUCD1, SH2B3, CLDN3, TMEM128, TMEM67, TRIM23, PERM1,
MAML2, ING2, WSB1, SGCA, TOR1AIP1, TCAF1, PEG3, GAS6, MRPL39, FUNDC1, CYBB, UBA5, FZD5, ZFP64, NASP, RBFOX2, TRAK1, ATP6V0A4, LSM1, DNAJA2, MTF2, FAM13A, FBXW4, SH3GLB1, RPL21,
EIF2AK3, COMT, PHETA1, RAP1GAP2, EFEMP1, DNAJC8, CLCA2, PELI2, LOC106504189, A0A5G2QKX6_PIG, KANSL2, CASZ1, NUDCD1, UPF3B, UACA, MPPE1, LOC100624131, MTR, DYNC1I2, CNOT7, EIF4G1, ECHDC1, SRSF4, RNPS1, WTAP,
MICAL3, PHETA2, CDC26, LGALS1, LPGAT1, TPI1, ORMDL2, TRAF3IP2, SLC25A32, ERFE, ANKRD40, C1QTNF2, ZYX, RAB9A, CYC1, MAPK6, DLGAP4, SNF8, LOC110259080, CCT6A, TKT, LOC100156664, RAB18, DOP1A, PDLIM5,
STARD7, ZCCHC2, HS2ST1, SYN2, DLK2, SSH3, VIPR1, HMCES, DENND4C, SH3GLB2, LOC100623255, MYSM1, MFNG, SYNPO2, TM4SF20, ODR4, FLT1, PPWD1, SLC25A27, PCDH19, ROBO1, VMP1, CLN6, HGSNAT, RPA1,
PTPRK, BCR, MID2, CINP, OXSR1, TWSG1, ZBTB22, ZBTB43, MTPAP, ISG15, MAP1LC3B, ACVR1, SETX, PPP3R1, LAMTOR3, SLC39A14, SLC44A3, ZKSCAN8, WASF2, ORC3, CCNL2, RPRD1B, TMEM255A, SVIL, PPP6R1,
AGPAT1, AMD1, DMXL1, SIN3A, UBALD2, RHOJ, NUDT21, TRARG1, TTLL10, TSN, OGFOD1, LOC102164547, CCNC, PTPN4, CD1D, ATP6V1F, EDNRB, UBFD1, SUPT4H1, MCM2, ZYG11B, GAS2L3, CLASP2, RELN, MCRIP2,
SH3YL1, SKA2, TTC9C, SCLT1, UAP1, ZC3HAV1, TASOR, SERINC2, SUDS3, ssc-miR-1249, NICN1, GSR, RIT1, PEX5, DERL3, BAIAP2L2, RALB, STX2, SPINT1, BGN, DHX57, PDCD1LG2, JUP, TLN2, POLR3K,
TNC, BCL11A, LOC100157018, GNB5, FBXW5, MIR503, KLHDC3, MAP3K9, ZBTB39, EBAG9, TPRA1, ARF6, ETFB, SH3PXD2B, EIF1AY, NMNAT2, ACTC1, SYAP1, SOCS3, GAS2, LAMB1, DRAXIN, MARF1, OGN, EDRF1,
ACAT2, TAL1, LPP, NIT1, HERC2, ADORA1, TMTC3, TRIT1, TMEM115, LOC100524431, DVL1, ALG3, CUL2, SECISBP2L, SCD, F1S0K0_PIG, CHD8, EXOSC4, NOP53, LOC100157987, DUSP12, RC3H1, SUPT7L, INPP4A, ANXA4,
KLF13, ADCY6, LOC100514909, SSPN, LANCL2, ETFA, ACP1, NUP50, FAM162B, EP300, CCDC71L, MMUT, ATP5F1E, NRBP1, CRHR1, SLC38A5, SLC22A23, RING1, CUTA, PREPL, TMEM127, STAG2, VDAC2, CDCA7L, ZNF329,
APPBP2, NDUFA9, SFRP1, NOP10, TMEM209, ZNF398, SPAG9, HDHD2, SMPD3, LOC100154182, ITSN1, ATP6V0D1, DIXDC1, DEF8, PAX2, NCAM1, TBC1D1, NDUFS6, AMZ2, LRIG1, B4GALT5, IKZF2, SRP54, SNX13, SARS1,
ILDR1, BLNK, IL17F, PIP5KL1, ATP8B1, CPSF4, CRYL1, FUS, EPAS1, THY1, FBXL19, LMBRD1, GART, PPARD, TMEM181, NR2C1, RMP64, TXNRD1, GK5, DDR2, SIX1, SS18, ING4, CHD1, PUF60,
PFAS, PACSIN2, PDS5B, MIR342, INVS, PPARG, LRR1, FBRSL1, DPYD, PGM2L1, SENP3, NID1, NRSN2, TTC39A, RBM26, CHRNA9, CLDN8, LIX1L, RASSF8, MAPK1IP1L, MIEF1, LOC110258620, BOD1, ASAH1, MYBL2,
CASS4, GYG1, PAXBP1, HELLS, SPHK1, CD302, ABCA9, C12orf56, RASAL2, ZFAND2B, DHX35, GLB1L, PAPSS2, PITPNM2, PSMA4, PSIP1, UBE2B, ACVR2B, AVPI1, EIF2B1, CCDC43, SEC23A, TOP1, AHCYL1, MSL2,
LOC100521688, RTL6, MGAT5, GOLT1B, ATE1, TAC4, PARK7, F1SDC8_PIG, MRPL47, BCL6, PABPN1L, TMEM191C, MBD5, TRAPPC4, LOC100522887, ACIN1, ASPDH, NAV1, PRRG1, MIR383, ssc-miR-139-5p, TMEM184A, DCUN1D4, UBE3C, SAMD8,
INTS12, MIR124A-2, EPB41, VSIG10, TMED5, GLCE, NTN1, MKNK1, CARF, PUM3, PRORP, KIAA1671, IL17RA, MFSD11, AGO4, CACNG8, PLPP4, ZBTB10, VLDLR, USP30, AQP3, C14H12orf43, PAH, CHMP2A, BCKDK,
PREP, TDP2, SMARCD2, HCN3, CD276, NHERF1, AP4S1, MSANTD2, NEK9, FAM204A, PIP4P1, SNRPA, CDC42EP3, PITPNA, CD58, MTMR10, VPS54, SZT2, PCSK7, EN2, TANGO2, CACNG4, ARHGAP31, LRRC58, MARCHF5,
ECE1, TANC1, CLDN1, PAEP, POMT1, WIPI1, AHNAK, A0A287B6B5_PIG, UBE2W, ABHD12, FCF1, POLR2B, WDR12, GTF2E2, NHERF2, CCNK, NTAN1, EPHA5, ZRANB2, UNC50, ADGRA2, GLYCTK, TFEB, GYPC, C16orf72,
NUP62, RAP2C, PLK4, GABBR1, TRIP11, NAA50, SARM1, ARRB1, SERTAD3, PLBD2, DCAF17, PPIF, SIX2, SLC18A2, ssc-miR-30a-5p, STAM2, ARAF, GORAB, IVNS1ABP, DOCK8, ACSS1, HLTF, RNF114, GMNN, CPEB2,
QSOX1, TAOK3, SLC43A2, GTF3C6, UBXN2B, SDE2, POP7, ATXN7, CDC7, CSTF1, MIR320, GAREM1, SDF2, HIPK4, ssc-miR-296-5p, DNAJC14, ND6, TEX264, GNL2, TESK1, FH, HCFC2, KANK1, TIMM50, MORC2,
CD4, CDK7, GOLGA3, LOC100524144, RETREG2, CYB5B, SLC2A12, SNAI2, TBC1D9, HNRNPDL, SLC6A14, PABPC4, VPS13D, RPS7, OSTC, ISG12(A), FLRT3, HDDC3, SHQ1, EGLN3, BHLHE41, COQ10B, SLC28A3, MRPS5, CRKL,
CTPS2, CNOT8, IRS1, SLC41A2, SLC12A6, SKIC2, REXO5, NLN, EIF2AK2, PRR30, GGH, PTPRS, YAP1, DRC2, LRRC1, STAM, TESC, MDM4, FAM102A, KLF3, ERO1B, HRH4, FADS6, RPLP1, MRPL48,
LMTK2, ARMH3, LTA, MOB1B, GRB2, PDCD5, DCAF6, ZNF516, BRPF1, KAT7, FGFR1OP2, SFXN4, PRPF40A, DPY19L3, WARS1, WIPF2, PRDX3, HYCC2, CADM4, AAR2, IRF6, INTS6, ASPNAT, TAP1, LAMC3,
GALNT11, PAN2, ATP2B1, SH3BP2, LOC100513517, KDM7A, ATP7A, PIGO, VPS39, FUT2, ARRB2, PJA2, BTBD9, ITSN2, SYNE1, CBR4, EXPH5, MAML3, RAB6A, IFT172, GNG10, RIC1, MTIF2, GPANK1, CALCOCO1,
PEA15, SNRPG, ASAP2, MIR185, ELP2, VAX1, ARNT, SNRK, HNRNPAB, SLC2A13, LYST, RBM10, CEP192, MIR192, RBBP9, UQCRFS1, ERH, COG4, ALDH9A1, SFT2D2, ADO, FRRS1, SLC35F5, COQ2, CAMKK2,
ERN1, PWWP3B, GBA2, EZR, NOL4L, TOX3, RAMP2, ZNF134, CCT8, COX15, HIP1R, EFCAB7, TRIM9, GPHN, SLC22A17, SH3D19, PPP1R9A, MTF1, ITGBL1, MIGA1, DIP2B, TCN2, CSDC2, NR3C1, UHMK1,
ECHS1, TMEM63B, UFM1, TNFRSF12A, EIF5B, GTPBP10, BDP1, ABTB3, EXOSC9, TAB1, NFYB, PANK4, MIR181A-1, LOC102162486, TRIB1, SPRYD7, BAG3, PHGDH, IL17RD, H2AZ1, POLR2G, RAD21, ELMOD2, AP5Z1, AUP1,
PANK3, RNF38, OLFML2A, SMC4, MEMO1, ESCO1, PPCS, NFASC, PCLAF, STXBP5, PPM1F, ENTPD1, ZNF462, RGPD4, GANC, EAF2, EMC10, LOC100512195, BASP1, OSGEPL1, CA12, NXT2, TMEM231, RAB3GAP2, ssc-miR-92a,
TMEM260, TRIM8, ZNF703, OGFRL1, BFAR, SLC17A5, MRPL45, POLR3GL, GRK3, BAG1, SLC35E3, DDX3X, STIL, ALG8, DECR2, RHEB, BACH1, DOCK5, MTHFD1, C6orf62, SMAP2, PI4K2A, FNBP1L, EML4, FAM3C,
SLC35A5, CNOT9, ITIH5, GCN1, WDR20, CCSER2, HID1, PRKD1, FAM168A, AKAP17B, PHKA1, PODXL, PCM1, MIR326, MX1, ST3GAL3, RPS27A, NLRP12, RAB30, HOPX, CHORDC1, H2AC21, RRAS, ZBTB16, FNDC3A,
ASNS, ITGA10, NME7, CYP2J34, C1orf210, NME6, DPEP1, MAZ, ATP9A, MCUR1, FAABTP, LRPPRC, MED9, SLC8A2, ZNRF3, CHMP4B, MTREX, IRF2, CTDSP2, JARID2, EIF1, ECPAS, OAF, MRTFB, AHCTF1,
PACSIN1, RANBP1, EIF3A, CCDC88C, PSMB7, FAM53B, TCF7L2, FITM2, TFB1M, EDC3, ANAPC13, ATRNL1, SLC1A3, ERBB3, A0A5G2R0P8_PIG, FCGR2B, TRAK2, AAMP, LTBP1, EEIG2, TMA7, TBX3, PEBP1, LRRC3C, RORA,
CHIC1, CRAMP1, F1RHI4_PIG, THRA, ADGRG6, DENND4A, PLAGL1, SCRN2, ACBD5, TFAP2A, ORMDL1, GGCX, TBC1D10A, ADHFE1, APBB2, NELFE, TBC1D8, SUPT5H, TRAPPC2L, MAP3K7, ANKRD50, SMIM11, PYROXD2, APOA4, COMMD6,
ST7, A0A287B5Q2_PIG, CA2, KTI12, RNF5, SUSD6, TERF1, PAFAH1B2, CBL, LOC100157955, DDX50, DENND2D, ESF1, RNF125, SLC38A6, NAB2, DPT, DCAF8, NANS, PIGN, RASIP1, MTMR7, IFT52, A0A5G2QK97_PIG, WBP11,
MTARC1, SRM, TMEM185A, RHOQ, SNAP23, HNF4A, ELOA, DNAJC13, FXYD6, ACTL6A, RPS6KC1, CAPZA1, CUEDC2, CPT1B, RELT, TPPP, HSDL2, KRAS, PFKP, ATF5, LCP1, TNFRSF11A, FAP, GIGYF1, XPOT,
TMBIM1, RAP1GAP, SNX7, ELF1, SMPDL3B, RARRES2, PROM2, RTL1, HAND2, ANKRD34C, PCK1, NCS1, CEP164, DHRS7, CTBS, SEPTIN5, TRPC1, SF3B4, FOXP4, PKIG, SOAT1, PLEKHB2, TCF4, SBNO1, OTUD4,
PGAP1, FOXQ1, PIGP, HIGD2A, CCDC82, SMARCC1, MCMBP, PTPRA, KMT2C, NDFIP1, CHMP5, PRR14L, GPRASP3, GPRC5B, ERP29, ALG5, OTOS, WDR55, PRELID3B, PKN2, PRDM4, AKAP9, AGAP1, BRD4, PSMD8,
GLO1, FAM234B, MAVS, PTPN14, BLOC1S1, KIF7, GBA1, TDRD3, MRPL20, C1GALT1C1, SF3A1, MRS2, IGF2R, UST, EIF2B2, RPS23, LOC100153366, GPX4, PSMB3, NSF, AKAP5, UMPS, ENAH, SLC71A1, SCART1,
ALG2, GMPR2, PLA2G2C, MIR133B, HIC2, SLC1A2, GIT2, RYBP, ADAMTSL3, SMARCD1, SYCE2, DYNC1LI2, SCN7A, PSME4, RAB11FIP2, ENTPD6, SLC66A2, AKTIP, PECAM1, PISD, ST3GAL2, PLEKHA1, FOXO4, MIS18BP1, LOC102165849,
ARL6, LOC100622780, PTPN13, FOXJ3, VAMP4, PDE1C, SLC4A4, ARHGEF5, EBF3, TMEM214, SELENON, ZCCHC24, METTL16, METAP2, MED12, PLEKHM3, SGSM3, LYPLA1, IMMT, ABHD2, OCRL, UFSP2, ABCG2A, KRT5, ZNF280C,
JADE1, VCAM1, TRERF1, ANXA6, PXMP4, DCAF12, ABHD3, ARFGEF1, HMGCL, DRG1, RPS6KA3, TBC1D13, ENTPD7, HYI, CLCC1, FBXW11, NOL12, PAFAH2, FAF1, CPLANE1, CTSC, DCTN1, LDAH, ESYT2, HPS3,
TRNAU1AP, SPAG1, SQOR, ANKRD52, NDUFAF3, TLR2, PTPN12, SF3A3, PTTG1IP, TTC33, IGSF3, NKAPD1, PPP6C, LRRIQ4, PLOD2, SYNDIG1, MED17, MIR107, CASP8AP2, CES1, PHEX, LOC100152710, COPS5, JADE2, DOCK9,
DLAT, SORBS3, MEOX2, ZMYM3, TUBB4A, TPD52L1, FBH1, FPGS, TMTC2, HDAC6, STOM, ERCC6L2, SLC41A3, AGTR1, ACOX2, ATL3, SCMH1, RERE, CNOT4, FOXN4, CTSA, CHI3L1, SLA-6, AKAP10, MRPL3,
AAGAB, CNPPD1, TEK, UBAP2L, PYURF, M6PR, SPOP, FZD4, RNASE1, MYO1B, PEBP4, NAA35, MAGI1, UBE2N, LOC100620521, KAT6A, SLC38A12, IREB2, PRXL2C, ZNF428, DPAGT1, KCNC2, GFAP, POU2F1, TXNL1,
SMNDC1, WSCD1, MBP, NIT2, AGL, VPS36, MIER3, DDX42, EFR3A, IGSF1, ATP5PB, RANBP10, FBP1, NCKAP5L, OSBPL3, U2SURP, TBC1D23, MAP2, NLK, AEBP2, TMEM165, GSPT1, GINM1, MIR34A, BMP2K,
SNX27, PEDS1, GAPVD1, MECOM, CTDNEP1, RHOH, RAB3GAP1, CHMP3, RIPOR2, ABCF3, OSMR, COX7A2, SEC11A, PUS1, PINX1, GTPBP2, SPART, GALNT2, CELSR1, NDUFB6, LOC102158679, SSR1, MPC2, EHMT2, F1RNZ2_PIG,
TAF4, BRIX1, PSMD12, DDX18, C1QTNF6, FBXO4, EEF1AKMT3, PYGL, GBF1, CHCHD2, TRIM47, FMO1, WDR86, ANAPC7, PARM1, CEP95, NME1, SIDT2, ETFDH, INO80, SLA-DMA, MFSD8, MYH1, FBXO28, B4GAT1,
COPS2, UBE2A, VAMP3, NOL3, CEP68, IFIT5, ACBD3, LRRC27, ACVR2A, FICD, LOC102159861, NUDT7, IRAG1, BIN1, MPZL3, TBL2, ADAMTS10, NAA15, BLOC1S2, TEX261, DNAJB9, KCNJ8, LRP10, RPA3, ZNF326,
DOCK1, BRD7, HOMER2, LBP, FRAS1, SFRP2, RFWD3, ARPC1B, CHRDL1, FUCA2, CIAO2B, INPP5J, DPCD, FGD6, NIBAN2, ANK3, LZTFL1, IAH1, DNAJA1, TGDS, DCP1A, AASDH, PDXK, SMCP, CCT2,
PUS10, EIF3J, SCAMP2, RAB19, SGSH, AMT, ADCYAP1R1, MEX3C, NFKB1, MAOA, CREB1, ANKRD46, CITED2, CMTM6, SMARCAL1, NUCB1, TM6SF1, EEFSEC, PLXNC1, POLR2M, RFX3, IGFBP7, NCMAP, CSTF2T, NQO2,
TMEM41B, SNX29, POLR3D, HSF4, RTF2, SNX2, BNIP2, KRT15, BCL2L13, EPCAM, RANBP17, ARHGEF26, TRAPPC13, TES, PHLPP1, MAP4K4, ZDHHC2, GPER1, FKBP4, METTL25, WHR1, EFL1, ECHDC2, TWF2, SYF2,
BUB3, VEZT, PRUNE1, RBM22, MLLT3, POGK, F1SCQ0_PIG, MSRB3, LOC100738642, TRAF4, MBNL2, TNRC18, PLSCR4, ST3GAL5, HECA, ZNF507, TRPS1, NAA10, NUCB2, AP4E1, KIF13B, PPHLN1, CRYBB3, CSTB, ERBB4,
ZMYND8, NES, ASCC1, MCOLN2, GALNT7, RUFY2, TRABD, EXOC5, PTGIS, CWC22, GLRX5, EIF3I, CD3D, FUCA1, SCN4A, UBQLN4, MIR1343, CHD2, TMEM175, RYR2, ZFYVE1, WWTR1, PPP1R12C, NDUFB5, TBC1D30,
MBTPS2, LDB1, CFTR, PLEC, IBTK, MDM2, ARHGEF40, NOL11, ZNF827, CIB1, TMEM39A, KDELR1, CLIP1, UBE4B, WWP2, IGF1R, INTS3, NLGN1, GRSF1, STAT5A, LMF1, DAZAP1, TRAPPC8, KAT6B, GPRIN1,
SEL1L3, ZNF609, GTF2B, STYX, NCOR2, EMC2, FBXO22, RNF2, SLC35B1, I3LKY7_PIG, POLR2H, SMU1, HIVEP1, ACTR8, NAMPT, ENTPD5, CREB5, PDK1, INO80D, CHMP2B, DDAH1, ZNF277, RBM6, DDHD2, FOXA1,
UNC5B, NSUN2, MANF, EYA3, TNPO3, NDUFAB1, ATP9B, SMIM15, SPTAN1, C16orf58, STK17B, RAB22A, TRA2A, ANKRD55, GGTA1, DNAJA3, MED23, FAM114A2, ADAM22, SRRT, GMCL1, CDKN2B, TXNDC5, NBEAL2, CTSV,
K7GNK3_PIG, LSM6, CDC25B, STK3, LRRN4, FRMD4A, COQ9, MYBL1, A0A286ZS34_PIG, TTLL5, GIT1, DCAF1, POT1, GLA, ZHX1, TMUB1, TIMM21, GAMT, PRRT1, MAN2A2, GPR155, CALU, PPP2R1A, CALD1, RNASET2,
FBLN2, DPP7, C12orf4, PCBP4, MTHFD2, KPNA3, CCDC125, MTSS2, CUX2, FKBP14, RBMS1, ETS1, A0A5G2QCF0_PIG, REEP6, HSPG2, CA11, PKP4, DDX54, C1QTNF3, IKZF3, NOVA2, ARPIN, LOC102158693, HEATR5A, RTCB,
DNAJB12, THUMPD3, COPS3, VAPA, ATP13A4, SRGAP2, WDR70, DNTTIP2, ZFP36L2, NPC2, HS6ST1, GRAMD1C, TMCO1, MIR210, RAB7A, ADRB1, ARSA, POFUT4, GAB2, FEZ2, TIA1, SFXN2, BCAT1, CYP27A1, STARD3,
TMEM213, UPRT, ARID1A, PDE3A, SLC35A3, IQSEC1, TJP1, BAG5, PRRT3, TRAM2, ARPC4, ADAMTS13, EIF4E3, SP1, PCDH9, GOLGA4, PAN3, CDK20, TOP2B, TCEANC, STK24, ATP2C1, DNASE1L1, H2AC20, RNF152,
PANK1, IRAK1, WLS, WNT10B, ORC4, TNRC6B, PPIG, ZZEF1, B4GALT3, C1orf131, ACY1, INPP5A, CLU, NCSTN, ZBTB38, VKORC1, PRR13, ARHGAP12, CASK, MICU1, MARVELD3, RNF19A, LRCH4, TSPYL1, SEC24C,
NAA16, FBXO3, SRSF3, CHCHD3, CNN3, LOC100153468, NT5DC1, KAT8, GLS, AUH, PRUNE2, COQ8A, BCL11B, MGAT4C, OR13G1, LEO1, ANTXR2, MRPS22, PRNP, GAN, TRUB1, NUP35, HSDL1, MIR149, DUSP18

Term: salivary gland
The glands of the oral cavity whose combined secretion constitutes the saliva.
Identifier: BTO:0001203
Parent terms: is a exocrine gland; part of mouth
